# threonine synthase activity

Organism: Danio rerio
Source: Gene Ontology annotations
Aspect: molecular function
Evidence codes: IBA biological aspect of ancestor

Catalysis of the reaction: O-phospho-L-homoserine + H2O = L-threonine + phosphate.

Shown not to apply (1):
- thnsl2 (threonine synthase-like 2): enables, IBA

Identifier: GO:0004795
Parent terms: is a carbon-oxygen lyase activity, acting on phosphates
